# steroid biosynthetic process (GO:0006694)

Organism: Caenorhabditis elegans
Source: WormEnrichr library GO Biological Process 2018
Set type: genes annotated to a Gene Ontology biological process

Genes (10):
- dhcr-7 (7-dehydrocholesterol reductase)
- drd-1 (Fatty acid hydroxylase domain-containing protein)
- F35C8.5 (Cholesterol 25-hydroxylase-like protein)
- F49E12.10 (Fatty acid hydroxylase domain-containing protein)
- hmgr-1 (3-hydroxy-3-methylglutaryl coenzyme A reductase)
- hsd-1 (3beta-hydroxysteroid dehydrogenase/Delta(5)-Delta(4) isomerase 1)
- let-767 (Very-long-chain 3-oxooacyl-coA reductase let-767)
- srdf-2.1 (3-oxo-5alpha-steroid 4-dehydrogenase (NADP(+)))
- srdf-2.2 (3-oxo-5alpha-steroid 4-dehydrogenase (NADP(+)))
- ZK1251.3 (3-oxo-5alpha-steroid 4-dehydrogenase (NADP(+)))
